Organism: Drosophila melanogaster
Source: FlyEnrichr library GO Biological Process GeneRIF
Set type: genes linked to the term through PubMed papers that mention both

Genes (11):
Cdk4, CycD, Ets97D, Hph, Ilp2, l(2)gl, mir-190, RNaseZ, sima, sls, wts

Gene list: regulation of cellular respiration (GO:0043457)
